Severe mendelian susceptibility to mycobacterial diseases due to complete IRF1 deficiency
Homo sapiens, Orphanet rare diseases and associated genes

Identifier: ORPHA:699615
Parent terms: is a Autosomal recessive mendelian susceptibility to mycobacterial diseases due to a complete deficiency

Associated genes (1):
- IRF1 (interferon regulatory factor 1): disease-causing germline mutation(s), PMID:36736301
